alkane transmembrane transporter activity
Escherichia coli K-12, Gene Ontology annotations

Enables the transfer of alkanes from one side of a membrane to the other. Alkanes are saturated aliphatic hydrocarbon compounds.

Identifier: GO:0015567
Parent terms: is a transmembrane transporter activity
Aspect: molecular function
Evidence codes: IGI genetic interaction

Genes annotated directly (2):
- acrA (multidrug efflux pump membrane fusion lipoprotein AcrA): enables, IGI with EcoCyc:EG11704 PMID:7651136
- acrB (multidrug efflux pump RND permease AcrB): enables, IGI with EcoCyc:EG11703 PMID:7651136
